Dpi 201-106
Homo sapiens, DSigDB

Evidence: PubChem bioassay activity

Targets (4):
- MAPT (microtubule associated protein tau): Potency 22.3872 uM; Potency 28.1838 uM
- MITF (melanocyte inducing transcription factor)
- STK33 (serine/threonine kinase 33)
- TDP1 (tyrosyl-DNA phosphodiesterase 1): Potency 5.6186 uM; Potency 5.8048 uM; Potency 6.5131 uM; Potency 8.9048 uM
